GOBP_REGULATION_OF_ORGANELLE_TRANSPORT_ALONG_MICROTUBULE
Homo sapiens, MSigDB 2026.2.Hs, GO biological process

regulation of organelle transport along microtubule

Exact source: GO:1902513

Members (8):
- BORCS5 (BLOC-1 related complex subunit 5)
- FEZ1 (fasciculation and elongation protein zeta 1)
- HAP1 (huntingtin associated protein 1)
- LAMP1 (lysosome associated membrane protein 1)
- MAP2 (microtubule associated protein 2)
- STK11 (serine/threonine kinase 11)
- TRIM46 (tripartite motif containing 46)
- TRIM58 (tripartite motif containing 58)
